Disease: cerebellar ataxia type 48
Species: Xenopus laevis
Database: Alliance of Genome Resources disease annotations
Description: An autosomal dominant cerebellar ataxia characterized by mid-adult onset of gait ataxia and/or cognitive-affective symptoms that has material basis in heterozygous mutation in the STUB1 gene on chromosome 16p13.3.
Identifier: DOID:0111746
Synonyms: SCA48; spinocerebellar ataxia 48
Parent terms: is a autosomal dominant cerebellar ataxia
Evidence codes: IEA electronic annotation

Associated genes (2):
- stub1.L (STIP1 homology and U-box containing protein 1, E3 ubiquitin protein ligase L homeolog): implicated via orthology, IEA based on STUB1 (Hsa)
- stub1.S (STIP1 homology and U-box containing protein 1, E3 ubiquitin protein ligase S homeolog): implicated via orthology, IEA based on STUB1 (Hsa)
